Disease: Pilomatrixoma
Species: Homo sapiens
Database: Orphanet rare diseases and associated genes
Description: Pilomatrixoma is a rare and benign hair cell-derived tumor occurring mostly in young adults (usually under the age of 20) and characterized as a 3-30 mm solitary, painless, firm, mobile, deep dermal or subcutaneous tumor, most commonly found in the head, neck or upper extremities. When superficial, the tumors tint the skin blue-red. Multiple pilomatrixomas are seen in myotonic dystrophy, Gardner syndrome, Rubinstein-Taybi syndrome, and Turner syndrome.
Identifier: ORPHA:91414
Parent terms: is a Rare skin tumor or hamartoma

Associated genes (1):
- CTNNB1 (catenin beta 1): disease-causing somatic mutation(s), PMID:10192393
